# Paul-Chao neurodevelopmental syndrome

Organism: Rattus norvegicus
Source: Alliance of Genome Resources disease annotations
Evidence codes: IEA electronic annotation

An autosomal dominant intellectual developmental disorder characterized by global developmental delay, delayed walking, variably impaired intellectual development, and poor or absent speech that has material basis in heterozygous mutation in the PPFIA3 gene on chromosome 19q13.

Associated genes (1):
- Ppfia3 (PPFI scaffold protein A3): implicated via orthology, IEA based on PPFIA3 (Hsa)

Identifier: DOID:0070823
Synonyms: INTELLECTUAL DEVELOPMENTAL DISORDER WITH IMPAIRED SPEECH, DYSMORPHIC FACIES, AND BEHAVIORAL ABNORMALITIES; NEDPACH; PPFIA3-RELATED NEURODEVELOPMENTAL DISORDER
Parent terms: is a autosomal dominant intellectual developmental disorder; is a syndrome
